Citric acid cycle (TCA cycle)
Homo sapiens, Harmonizome dataset Reactome Pathways 2014

Link: http://www.reactome.org/PathwayBrowser/#/R-HSA-71403
Set type: pathway

Genes (19):
- FH (fumarate hydratase)
- SDHB (succinate dehydrogenase complex iron sulfur subunit B)
- SUCLA2 (succinate-CoA ligase ADP-forming subunit beta)
- IDH3G (isocitrate dehydrogenase (NAD(+)) 3 non-catalytic subunit gamma)
- IDH3B (isocitrate dehydrogenase (NAD(+)) 3 non-catalytic subunit beta)
- SDHC (succinate dehydrogenase complex subunit C)
- SDHA (succinate dehydrogenase complex flavoprotein subunit A)
- MDH2 (malate dehydrogenase 2)
- SDHD (succinate dehydrogenase complex subunit D)
- ACO2 (aconitase 2)
- SUCLG1 (succinate-CoA ligase GDP/ADP-forming subunit alpha)
- OGDH (oxoglutarate dehydrogenase)
- DLD (dihydrolipoamide dehydrogenase)
- DLST (dihydrolipoamide S-succinyltransferase)
- SUCLG2 (succinate-CoA ligase GDP-forming subunit beta)
- NNT (nicotinamide nucleotide transhydrogenase)
- IDH3A (isocitrate dehydrogenase (NAD(+)) 3 catalytic subunit alpha)
- IDH2 (isocitrate dehydrogenase (NADP(+)) 2)
- CS (citrate synthase)
